# Toll-like receptor signaling pathway

Organism: Gallus gallus
Source: miEAA, KEGG mature

microRNAs (1):
- gga-miR-130a-3p
